Organism: Danio rerio
Source: Gene Ontology annotations
Aspect: biological process
Evidence codes: IMP mutant phenotype; ISS sequence or structural similarity

Genes annotated directly (3):
- gja1b (gap junction protein alpha 1b): acts upstream of or within, IMP PMID:27129238
- wrn (WRN RecQ like helicase): acts upstream of or within, IMP (occurs in nucleus) PMID:36114168
- tsku (tsukushi small leucine rich proteoglycan homolog (Xenopus laevis)): involved in, ISS

Further genes annotated to more specific terms (4):
foxe1, chrna1, rap1b, kmt2d

GO term: bone growth
The increase in size or mass of a bone that contributes to the shaping of that bone.
Identifier: GO:0098868
Parent terms: is a organ growth; part of bone development
Child terms with annotated genes: endochondral bone growth (5)
